Organism: Homo sapiens
Source: Harmonizome dataset DepMap CRISPR Gene Dependency
Set type: cell line
Association: gene-cell line associations by sensitivity of cell line to gene knockdown
Measurement: relative cell proliferation

Genes (171):
PEA15, OR1I1, KRT6C, ELANE, SOX6, LRG1, TFAP2A, TSN, C2CD4C, KAT14, OR2W1, SHD, GJC1, DUSP4, AKT3, OR2H2, TUBA3E, PGLYRP2, MAP2K1, PIK3CB, COMMD9, KDM3B, MEGF8, F11R, CRTC2,
TBC1D16, BRAF, DND1, SEMA6B, HSP90AA1, GPATCH8, ITGB3, MITF, APEX2, EBI3, PLPPR3, CENPU, PEX11G, G3BP1, EIF2AK4, AMH, ACRBP, KDM4A, GIPC1, GCHFR, FCGR3B, OR2AG1, ASNS, CENPO, ENGASE,
COMMD2, CASP14, RHNO1, VDAC2, ST6GALNAC1, RBIS, CRK, PSMC3IP, ZC3H10, YAF2, RHBDF2, ATAD3B, MARCO, CCNE1, OR7C2, VPS37D, CCL25, SNX17, TICAM1, MAPKAP1, PRR18, CHTOP, DHX35, KRTAP3-3, RTBDN,
COMMD4, PLIN5, PSTPIP1, LKAAEAR1, RHOT1, SH3GL1, NEDD9, RAD51B, DAPK3, RAPGEF1, ATM, KLF9, MAP3K7, TOMM70, OR7A5, SERPINA12, DHX40, CSNK2A1, SFR1, TSPYL6, CFD, TNRC6B, CHRNB1, USP1, HID1,
LAMTOR1, LGALS3BP, RND2, METTL23, CEP85L, PRTN3, MTMR6, BCL2L2, CENPQ, TK1, EGLN1, MAFK, POLDIP3, TIAL1, KHDRBS3, THOP1, TMEM235, PLA1A, E2F3, OR52L1, MOV10L1, RAD50, PDS5B, FUT5, CCDC22,
TDP2, FKBP4, MARK2, WHR1, KRT14, CDK3, SCAF4, GPATCH1, ATP4B, PLIN4, CENPP, FASN, DRG2, UTP14A, TIPE1, OR8J1, HCN2, GNB2, HBP1, CEP55, SCCPDH, BNC2, GTF3C6, EVPL, ADAT2,
OR13C5, ALDH5A1, SREK1IP1, H1-5, SCPEP1, AANAT, ABRAXAS1, BCAR3, MFAP4, MFSD11, TMEM95, PRAMEF4, MAFF, ENTREP3, C3orf38, RASAL3, TEX46, C1D, CLCNKB, ELMO2, PIAS4

Set: A2058
Link: https://depmap.org/portal/cell_line/ACH-000788
